# tubulin complex assembly

Organism: Mus musculus
Source: Gene Ontology annotations
Aspect: biological process
Evidence codes: IBA biological aspect of ancestor; IEA electronic annotation; IMP mutant phenotype; ISO sequence orthology; TAS traceable author statement

The aggregation and bonding together of alpha- and beta-tubulin to form a tubulin heterodimer.

Genes annotated directly (8):
- Cryaa (crystallin, alpha A): acts upstream of or within, IMP PMID:16675842
- Cryab (crystallin, alpha B): acts upstream of or within, IMP PMID:16675842
- Tbca (tubulin cofactor A): involved in, IEA; IBA
- Tbcb (tubulin folding cofactor B): involved in, IEA
- Tbcd (tubulin-specific chaperone d): involved in, IEA; ISO
- Tbce (tubulin-specific chaperone E): acts upstream of or within, TAS PMID:12389029
- Vbp1 (von Hippel-Lindau binding protein 1): involved in, IBA
- Wdr72 (WD repeat domain 72): acts upstream of or within, IMP PMID:35181734

Further genes annotated to more specific terms (2):
Tbcc Tbcel

Identifier: GO:0007021
Synonyms: tubulin assembly
Parent terms: is a protein-containing complex assembly
Child terms with annotated genes: post-chaperonin tubulin folding pathway (6)
